Organism: Saccharomyces cerevisiae S288C
Source: Gene Ontology annotations
Aspect: biological process
Evidence codes: IMP mutant phenotype

Genes annotated directly (1):
- CUP9 (Cup9p): involved in, IMP PMID:17005992

Further genes annotated to more specific terms (2):
TUP1, CYC8

GO term: negative regulation of oligopeptide transport
Any process that stops, prevents or reduces the frequency, rate or extent of oligopeptide transport.
Identifier: GO:2000877
Parent terms: is a negative regulation of transport; is a regulation of oligopeptide transport
Regulates: negatively regulates oligopeptide transport
Child terms with annotated genes: negative regulation of dipeptide transport (3)
